TG(20:2n6/18:1(9Z)/20:3n6)
Homo sapiens, Harmonizome dataset HMDB Metabolites of Enzymes

Link: http://www.hmdb.ca/metabolites/HMDB53395
Set type: metabolite
Association: protein-metabolite associations by manual literature curation
Measurement: association by literature curation

Genes (34):
APOA1, APOA4, APOA5, APOB, APOC3, APOE, CD36, CEL, CES1, CETP, CPT1A, CPT1B, CPT2, DGAT1, DGAT2, LIPA, LIPC, LIPE, LIPF, LIPG, LPL, MGLL, MOGAT1, MOGAT2, MOGAT3,
MTTP, P4HB, PLB1, PNLIP, PNLIPRP1, PNLIPRP2, PNPLA3, PNPLA4, SLC27A1
